Disease: Neck Neoplasms
Species: Homo sapiens
Database: DisGeNET, all sources
UMLS: C0027533
Class: Neoplastic Process

Score 0.3 or more (25):
- EGFR (epidermal growth factor receptor)
- CDKN2A (cyclin dependent kinase inhibitor 2A)
- BCL2 (BCL2 apoptosis regulator)
- AREG (amphiregulin)
- BCL2L1 (BCL2 like 1)
- CEBPA (CCAAT enhancer binding protein alpha)
- CSF3 (colony stimulating factor 3)
- DPYD (dihydropyrimidine dehydrogenase)
- FAT1 (FAT atypical cadherin 1)
- GPX1 (glutathione peroxidase 1)
- GRP (gastrin releasing peptide)
- MAL (mal, T cell differentiation protein (MAL blood group))
- MAPK1 (mitogen-activated protein kinase 1)
- MAPK3 (mitogen-activated protein kinase 3)
- RAD51 (RAD51 recombinase)
- RARB (retinoic acid receptor beta)
- STAT6 (signal transducer and activator of transcription 6)
- TGFA (transforming growth factor alpha)
- TYMS (thymidylate synthetase)
- UROD (uroporphyrinogen decarboxylase)
- VEGFA (vascular endothelial growth factor A)
- XRCC3 (X-ray repair cross complementing 3)
- BAP1 (BRCA1 associated deubiquitinase 1)
- APOBEC3B (apolipoprotein B mRNA editing enzyme catalytic subunit 3B)
- PRAME (PRAME nuclear receptor transcriptional regulator)

Score 0.1 to 0.3 (1):
- TP53 (tumor protein p53)

Score below 0.1, mostly text-mined (106):
- STAT3 (signal transducer and activator of transcription 3)
- CCND1 (cyclin D1)
- ERBB2 (erb-b2 receptor tyrosine kinase 2)
- BRAF (B-Raf proto-oncogene, serine/threonine kinase)
- HRAS (HRas proto-oncogene, GTPase)
- CD274 (CD274 molecule)
- BIRC3 (baculoviral IAP repeat containing 3)
- BIK (BCL2 interacting killer)
- DST (dystonin)
- BRCA2 (BRCA2 DNA repair associated)
- CA9 (carbonic anhydrase 9)
- CACNA1C (calcium voltage-gated channel subunit alpha1 C)
- CALCA (calcitonin related polypeptide alpha)
- CD80 (CD80 molecule)
- CDC20 (cell division cycle 20)
- CDKN2B (cyclin dependent kinase inhibitor 2B)
- CEACAM5 (CEA cell adhesion molecule 5)
- CEACAM3 (CEA cell adhesion molecule 3)
- CEACAM7 (CEA cell adhesion molecule 7)
- MAP3K8 (mitogen-activated protein kinase kinase kinase 8)
- CRABP2 (cellular retinoic acid binding protein 2)
- DAP (death associated protein)
- E2F1 (E2F transcription factor 1)
- CTTN (cortactin)
- FASN (fatty acid synthase)
- FGF3 (fibroblast growth factor 3)
- FGF4 (fibroblast growth factor 4)
- FOS (Fos proto-oncogene, AP-1 transcription factor subunit)
- FUCA1 (alpha-L-fucosidase 1)
- GAGE1 (G antigen 1)
- GAGE2C (G antigen 2C)
- GAGE4 (G antigen 4)
- GAGE5 (G antigen 5)
- HMGA1 (high mobility group AT-hook 1)
- HPV6AI1 (human papillomavirus (type 6a) integration site 1)
- HYAL1 (hyaluronidase 1)
- IL2 (interleukin 2)
- IL5 (interleukin 5)
- IL13 (interleukin 13)
- ING1 (inhibitor of growth family member 1)
- INSM1 (INSM transcriptional repressor 1)
- KRAS (KRas proto-oncogene, GTPase)
- LGALS1 (galectin 1)
- MXD1 (MAX dimerization protein 1)
- MC1R (melanocortin 1 receptor)
- KMT2A (lysine methyltransferase 2A)
- MMP1 (matrix metallopeptidase 1)
- MMP7 (matrix metallopeptidase 7)
- NBN (nibrin)
- NFKB1 (nuclear factor kappa B subunit 1)
- NOTCH1 (notch receptor 1)
- NT5E (5'-nucleotidase ecto)
- OGG1 (8-oxoguanine DNA glycosylase)
- PCNA (proliferating cell nuclear antigen)
- PDGFB (platelet derived growth factor subunit B)
- PIK3CA (phosphatidylinositol-4,5-bisphosphate 3-kinase catalytic subunit alpha)
- PLK1 (polo like kinase 1)
- PSG2 (pregnancy specific beta-1-glycoprotein 2)
- PTPRD (protein tyrosine phosphatase receptor type D)
- RPE65 (retinoid isomerohydrolase RPE65)
- S100A4 (S100 calcium binding protein A4)
- SAI1 (suppression of anchorage independence 1)
- SDHB (succinate dehydrogenase complex iron sulfur subunit B)
- SDHD (succinate dehydrogenase complex subunit D)
- SMN1 (survival of motor neuron 1, telomeric)
- SMN2 (survival of motor neuron 2, centromeric)
- SST (somatostatin)
- SULT1E1 (sulfotransferase family 1E member 1)
- TGFBR1 (transforming growth factor beta receptor 1)
- TLR1 (toll like receptor 1)
- UVRAG (UV radiation resistance associated)
- FZD4 (frizzled class receptor 4)
- MAD1L1 (mitotic arrest deficient 1 like 1)
- PPFIA1 (PPFI scaffold protein A1)
- TP63 (tumor protein p63)
- ADAM23 (ADAM metallopeptidase domain 23)
- FADD (Fas associated via death domain)
- FGF19 (fibroblast growth factor 19)
- NCOA2 (nuclear receptor coactivator 2)
- CKAP4 (cytoskeleton associated protein 4)
- HEY1 (hes related family bHLH transcription factor with YRPW motif 1)
- LPAR3 (lysophosphatidic acid receptor 3)
- GAL (galanin and GMAP prepropeptide)
- ANO1 (anoctamin 1)
- NLRP2 (NLR family pyrin domain containing 2)
- RNF213 (ring finger protein 213)
- LGR6 (leucine rich repeat containing G protein-coupled receptor 6)
- BCL11B (BCL11 transcription factor B)
- MAML2 (mastermind like transcriptional coactivator 2)
- AZIN2 (antizyme inhibitor 2)
- MRGPRX3 (MAS related GPR family member X3)
- MRGPRX4 (MAS related GPR family member X4)
- SLCO6A1 (solute carrier organic anion transporter family member 6A1)
- GPR151 (G protein-coupled receptor 151)
- OXER1 (oxoeicosanoid receptor 1)
- LTO1 (LTO1 maturation factor of ABCE1)
- GPRC6A (G protein-coupled receptor class C group 6 member A)
- MRGPRX1 (MAS related GPR family member X1)
- GADL1 (GAD like acidic amino acid decarboxylase 1)
- GSTK1 (glutathione S-transferase kappa 1)
- MIR205 (microRNA 205)
- VN1R17P (vomeronasal 1 receptor 17 pseudogene)
- GPR166P (G protein-coupled receptor 166, pseudogene)
- GAGE2B (G antigen 2B)
- GAGE2A (G antigen 2A)
- H3P10 (H3 histone pseudogene 10)
